# Unc-13 iModulon

Organism: Acinetobacter baumannii AB5075
Source: iModulonDB, dataset precise139
Method: independent component analysis of an RNA expression compendium
Expression variance explained: 0.70%

Member genes:
- pcaI1 (ABUW_1831): 3-oxoadipate CoA-transferase subunit A [Lipid transport and metabolism]
- ABUW_2938: hypothetical protein
- ABUW_2942: betaine aldehyde dehydrogenase [Energy production and conversion]
- ABUW_2943: aspartate dehydrogenase [Coenzyme transport and metabolism]
- ABUW_2944: oxidoreductase, short chain dehydrogenase/reductase family [Lipid transport and metabolism]
- ABUW_2945: putative hydrolase [Lipid transport and metabolism]
- ABUW_2946: hypothetical protein [Carbohydrate transport and metabolism]
- ABUW_2947: major facilitator superfamily MFS_1 [Carbohydrate transport and metabolism]
- ABUW_2948: FAD-dependent pyridine nucleotide- disulfide oxidoreductase [Energy production and conversion]
- ABUW_2949: glyoxalase/bleomycin resistance protein/dioxygenase [Amino acid transport and metabolism]
- ABUW_2950: short chain dehydrogenase [Lipid transport and metabolism]
- ABUW_2951: rieske (2Fe-2S) protein [Inorganic ion transport and metabolism]
- ABUW_2952: hypothetical protein
- ABUW_2953: rieske (2Fe-2S) protein [Inorganic ion transport and metabolism]

Function: Uncharacterized iModulon 13
Category: Uncharacterized
